intracellular protein transport
Candidozyma auris, Gene Ontology annotations

The directed movement of proteins in a cell, including the movement of proteins between specific compartments or structures within a cell, such as organelles of a eukaryotic cell.

Identifier: GO:0006886
Parent terms: is a protein transport; is a intracellular transport; part of intracellular protein localization
Child terms with annotated genes: protein import into nucleus (4); protein export from nucleus (2); protein targeting to vacuole (7); protein transport to vacuole involved in ubiquitin-dependent protein catabolic process via the multivesicular body sorting pathway (11); intracellular protein transmembrane transport (3); protein transport along microtubule (3); endosome to plasma membrane protein transport (5)
Aspect: biological process
Evidence codes: IEA electronic annotation

Genes annotated directly: acts upstream of or within, IEA (132):
- B9J08_000053
- B9J08_000206
- B9J08_000272
- B9J08_000296
- B9J08_000518
- B9J08_000529
- B9J08_000532
- B9J08_000616
- B9J08_000693
- B9J08_000946
- B9J08_001037
- B9J08_001091
- B9J08_001323
- B9J08_001585
- B9J08_001586
- B9J08_001593
- B9J08_001653
- B9J08_001902
- B9J08_001924
- B9J08_001992
- B9J08_002010
- B9J08_002179
- B9J08_002191
- B9J08_002206
- B9J08_002371
- B9J08_002401
- B9J08_002470
- B9J08_002494
- B9J08_002589
- B9J08_002835
- B9J08_002906
- B9J08_002955
- B9J08_003069
- B9J08_003076
- B9J08_003147
- B9J08_003244
- B9J08_003307
- B9J08_003380
- B9J08_003396
- B9J08_003502
- B9J08_003642
- B9J08_004132
- B9J08_004196
- B9J08_004277
- B9J08_004294
- B9J08_004349
- B9J08_004489
- B9J08_004554
- B9J08_004687
- B9J08_004731
- B9J08_005049
- B9J08_005084
- B9J08_005219
- B9J08_005244
- B9J08_005282
- B9J08_005514
- CJI97_000059
- CJI97_000087
- CJI97_000103
- CJI97_000189
- CJI97_000209
- CJI97_000270
- CJI97_000335
- CJI97_000520
- CJI97_000618
- CJI97_000694
- CJI97_000857
- CJI97_000965
- CJI97_000979
- CJI97_001021
- CJI97_001057
- CJI97_001217
- CJI97_001281
- CJI97_001429
- CJI97_001504
- CJI97_001560
- CJI97_001576
- CJI97_001591
- CJI97_001657
- CJI97_001717
- CJI97_001724
- CJI97_001725
- CJI97_001819
- CJI97_001916
- CJI97_001942
- CJI97_002011
- CJI97_002014
- CJI97_002038
- CJI97_002093
- CJI97_002183
- CJI97_002201
- CJI97_002279
- CJI97_002563
- CJI97_002585
- CJI97_002633
- CJI97_002661
- CJI97_002890
- CJI97_002980
- CJI97_003040
- CJI97_003141
- CJI97_003148
- CJI97_003219
- CJI97_003436
- CJI97_003455
- CJI97_003520
- CJI97_003672
- CJI97_003717
- CJI97_003742
- CJI97_003961
- CJI97_004037
- CJI97_004195
- CJI97_004260
- CJI97_004305
- CJI97_004340
- CJI97_004357
- CJI97_004412
- CJI97_004690
- CJI97_004720
- CJI97_004765
- CJI97_004871
- CJI97_004898
- CJI97_004928
- CJI97_004963
- CJI97_005032
- CJI97_005039
- CJI97_005114
- CJI97_005133
- CJI97_005169
- CJI97_005230
- CJI97_005301
- CJI97_005326
- CJI97_005366

Further genes annotated to more specific terms (29):
B9J08_004439 B9J08_002996 B9J08_000437 CJI97_004923 CJI97_002496 B9J08_000889 B9J08_004068 B9J08_004392 B9J08_002431 B9J08_003243 B9J08_000602 B9J08_005071 B9J08_003649 B9J08_000023 B9J08_004529 B9J08_001838 CJI97_001931 CJI97_000866 B9J08_003093 B9J08_003335 B9J08_004240 B9J08_004948 B9J08_002455 B9J08_002337 B9J08_002403
B9J08_003828 CJI97_000976 B9J08_004970 B9J08_004371
